Organism: Rattus norvegicus
Source: miEAA, KEGG mature

microRNAs (6):
rno-let-7a-5p, rno-let-7d-5p, rno-miR-494-3p, rno-let-7e-5p, rno-miR-210-3p, rno-miR-29b-1-5p

microRNA set: Porphyrin metabolism
